Organism: Homo sapiens
Source: Rat Genome Database disease ontology annotations
Evidence codes: IAGP association of genotype and phenotype

Genes annotated directly (1):
- INS (insulin): IAGP from OMIM; IAGP from ClinVar PMID:20133622; IAGP from ClinVar PMID:25741868

Disease: maturity-onset diabetes of the young type 10
A maturity-onset diabetes of the young that has material basis in heterozygous mutation in the INS gene on chromosome 11p15.5.
Identifier: DOID:0111108
Synonyms: MODY10
Parent terms: is a maturity-onset diabetes of the young
